Organism: Homo sapiens
Source: CellMarker 2.0
Tissue: Brain
Condition: Head And Neck Squamous Cell Carcinoma

Marker genes (3):
- PROM1 (prominin 1): reported as CD133; review (PMID 22459349)
- CD44 (CD44 molecule (IN blood group)): review (PMID 22459349)
- ALDH1A1 (aldehyde dehydrogenase 1 family member A1): reported as ALDH1; review (PMID 22459349)

Cell type: Cancer stem cell, Brain, Head And Neck Squamous Cell Carcinoma
Papers: Targeting a cornerstone of radiation resistance: cancer stem cell. Cancer letters 2012 (PMID 22459349)
